Lyme Arthritis
Homo sapiens, DisGeNET, all sources

UMLS: C0242381
Class: Disease or Syndrome

Score below 0.1, mostly text-mined (57):
HLA-DRB1, TLR2, IL17A, RBM45, CRP, HLA-DQA1, IL10, ACAN, ALOX5, ANXA1, APOB, CAPG, CCNH, CD8B, CD28, DYNC1H1, FCN2, GCHFR, MSTN, CXCL2, HLA-DPB1, HNRNPD, HSPA4, IFNA1, IFNA13,
IFNB1, IFNG, CXCL8, IL11, IL12A, ITGAL, ITGB2, CD46, MMP10, MNAT1, MYD88, MAP2K1, S100A8, ABCC8, TRBV20OR9-2, CDK5R1, ADAMTS4, ADAMTS3, DCTN3, CHP1, PHB2, RHOBTB2, HPGDS, WDR11, NUP37,
WDR26, ABCC11, CDCA5, SLCO6A1, UBXN2B, GSTK1, UPK3B
